Organism: Homo sapiens
Source: ChEA3 tissue library, all tissues
Content: genes co-expressed with the factor in samples of this tissue

Co-expressed genes (300):
ARID1A TRRAP SMG1 EP300 SRRM2 CHD6 DDX17 KMT2A UBR4 CHD2 ZNF609 NUFIP2 HUWE1 WNK1 SPEN SFPQ BRD2 TRAPPC10 U2SURP MACF1 BAZ2A CDK12 BCOR TRA2B YLPM1
MT-ATP8 DDX6 RBM25 MDN1 TPR SRCAP RP4-613B23.5 PRPF8 NSD1 TNRC6A ANKRD17 SRRM1 HNRNPU CREBBP MKI67 KAT6A PRKDC PRRC2B PRRC2C HCFC1 NKTR HECTD4 RPL21 PNN DIDO1
POU5F1B KDM2A ATM BLTP1 MSI2 UBR5 WRN MDM4 RBM39 PHIP TAF1 SMG1P1 EP400 HNRNPA3 CHD4 USP24 CNOT1 RPS27 SMARCC1 ZNF141 WAC POLE PCF11 KLHL15 HNRNPD
RPL34 OGT RP11-486M3.3 KDM3B ILF3 LARP7 BIRC6 EIF3A KPNB1 KMT2D MED13L WDR26 LARP1 ZNF507 SREK1 NUP153 NIPBL BDP1 UTRN SEM1 NR2C2 DHFR PTMA POLR2J3 AKAP13
MCM3AP BAZ1B TICRR LUC7L2 RBBP6 DDI2 KNOP1 RPL9 ANKRD11 MYCBP2 ACIN1 FUS SF1 ADNP2 URB1 PPP4R3A WDR82 RIF1 DDX18 RBM33 CEP350 RPL41 CHD1 WASH5P JMJD1C
RNF213 ARID1B SEC16A SNRNP200 KHDRBS1 KMT2B IRS4 TASOR2 KMT2C TCF20 MEX3C SOX2 FNBP4 GATAD2B RBM27 MT-CO2 ASXL1 SETD2 ANKLE2 NUMA1 HSPE1 PRP4K PRRC2A EPC1 NUP210
SYNE2 ANKHD1 SMC1A VPS13C PNISR RANBP2 AP000769.1 RPS2P41 TMEM258 TCOF1 PCNX1 ZIK1 NSD2 HEATR1 RSRC2 MGA HP1BP3 BOD1L1 SUGP2 NFAT5 AUTS2 MED13 MYSM1 SP1 RBM15
USP34 POM121C GOLGB1 SRSF11 POGZ MDC1 PPP1R10 LETM1P2 VPS13D SFSWAP HNRNPUL1 LPP ITPR2 TCERG1 CTC-487M23.8 EIF5B ASXL2 SMG1P4 USP7 PRR14L MIB1 XPO1 TAOK1 SPG11 KDM5C
MAPKAPK5 TNRC6C TMA7 PRPF40A ZNF462 PPIG HOXA13 PCM1 HERC1 SUZ12 NBEAL1 NBPF19 NFATC2IP SLC25A36 REL ACACA NSD3 KHDC4 SNRPG SIPA1L3 NF1 SMC4 SYNCRIP BRD1 HIVEP1
CCDC88C WDR33 CCDC14 NBPF9 STK4 PRDM2 RP11-196G11.1 CBL GLYR1 RNF169 SETD5 PHF12 JARID2 BRD7 RPL30 SEMA6A BRPF1 TRIM33 IREB2 COMMD6 ZNF8 RPS27A ZNF445 RREB1 RALGAPB
SEC62 SUPT6H PRR12 HTT ZNF587 RPL31 FUBP1 MTATP8P1 QSER1 TRIP12 TTF2 POLR2A ZIC5 ZNF135 SCAF8 MED12 ANAPC1 GSPT1 ANKRD30BL SP3 ATAD5 TLE3 ARL17A ZKSCAN8 TRAF4
RANBP9 LENG8 PURB ZNF592 BTAF1 RPL6 RALGAPA2 ZNF326 DDX46 RPL39 HSP90AA1 RPRD2 SF3B3 PAXBP1 ZBTB40 NRDE2 ZNF207 DOCK8 PARP1 AFF4 NUCKS1 PLCG1 DDX42 CDC25A HERC2

Transcription factor: SON (SON DNA and RNA binding protein)
